Disease: non-syndromic X-linked intellectual disability 101
Species: Homo sapiens
Database: Alliance of Genome Resources disease annotations
Description: A non-syndromic X-linked intellectual disability characterized by global developmental delay that has material basis in hemizygous mutation in the MID2 gene on chromosome Xq22.3.
Identifier: DOID:0112048
Synonyms: INTELLECTUAL DISABILITY, X-LINKED 101; MID2-RELATED CONDITION; MRX101; XLID101; X-linked intellectual developmental disorder 101; X-linked mental retardation 101
Parent terms: is a non-syndromic X-linked intellectual disability; is a X-linked recessive disease
Evidence codes: IAGP association of genotype and phenotype

Associated genes (1):
- MID2 (midline 2): implicated, IAGP
